Organism: Homo sapiens
Source: Enrichr library Jensen COMPARTMENTS
Set type: proteins located in a subcellular compartment
Resource: http://compartments.jensenlab.org/

Genes (97):
- GPR15 (G protein-coupled receptor 15)
- SWI5 (SWI5 homologous recombination repair protein)
- FLI1 (Fli-1 proto-oncogene, ETS transcription factor)
- CDC45 (cell division cycle 45)
- PHC3 (polyhomeotic homolog 3)
- DCLK3 (doublecortin like kinase 3)
- CEP170 (centrosomal protein 170)
- GSTZ1 (glutathione S-transferase zeta 1)
- BNC1 (basonuclin zinc finger protein 1)
- SELPLG (selectin P ligand)
- BRSK2 (BR serine/threonine kinase 2)
- PYDC1 (pyrin domain containing 1)
- MCM5 (minichromosome maintenance complex component 5)
- HDAC3 (histone deacetylase 3)
- CDC20 (cell division cycle 20)
- HK2 (hexokinase 2)
- PDXP (pyridoxal phosphatase)
- HK1 (hexokinase 1)
- MYRF (myelin regulatory factor)
- ATR (ATR checkpoint kinase)
- S100G (S100 calcium binding protein G)
- BEST1 (bestrophin 1)
- CPE (carboxypeptidase E)
- ABCC2 (ATP binding cassette subfamily C member 2)
- INSIG1 (insulin induced gene 1)
- WEE1 (WEE1 G2 checkpoint kinase)
- C19orf48P (chromosome 19 open reading frame 48, pseudogene)
- CDC14A (cell division cycle 14A)
- BCL3 (BCL3 transcription coactivator)
- F2 (coagulation factor II, thrombin)
- HERC2 (HECT and RLD domain containing E3 ubiquitin protein ligase 2)
- RNF217-AS1 (RNF217 antisense RNA 1)
- CDC6 (cell division cycle 6)
- CDT1 (chromatin licensing and DNA replication factor 1)
- NIM1K (NIM1 serine/threonine protein kinase)
- HDAC2 (histone deacetylase 2)
- YOD1 (YOD1 deubiquitinase)
- NME2 (NME/NM23 nucleoside diphosphate kinase 2)
- HAND2 (heart and neural crest derivatives expressed 2)
- ABCB11 (ATP binding cassette subfamily B member 11)
- CDC7 (cell division cycle 7)
- DYRK1A (dual specificity tyrosine phosphorylation regulated kinase 1A)
- RIC3 (RIC3 acetylcholine receptor chaperone)
- FGR (FGR proto-oncogene, Src family tyrosine kinase)
- BORA (BORA aurora kinase A activator)
- PSENEN (presenilin enhancer, gamma-secretase subunit)
- MCM2 (minichromosome maintenance complex component 2)
- FBXW7 (F-box and WD repeat domain containing 7)
- NRL (neural retina leucine zipper)
- BCO1 (beta-carotene oxygenase 1)
- NME1-NME2 (NME1-NME2 readthrough)
- CAPN1 (calpain 1)
- BCL10 (BCL10 immune signaling adaptor)
- PPT1 (palmitoyl-protein thioesterase 1)
- RAD17 (RAD17 checkpoint clamp loader component)
- PLK1 (polo like kinase 1)
- CLTB (clathrin light chain B)
- CMAS (cytidine monophosphate N-acetylneuraminic acid synthetase)
- CBL (Cbl proto-oncogene)
- PPP3R1 (protein phosphatase 3 regulatory subunit B, alpha)
- CDC5L (cell division cycle 5 like)
- SPTA1 (spectrin alpha, erythrocytic 1)
- GREM2 (gremlin 2, DAN family BMP antagonist)
- CDK1 (cyclin dependent kinase 1)
- DBF4 (DBF4-CDC7 kinase regulatory subunit)
- SUPT16H (SPT16 homolog, facilitates chromatin remodeling subunit)
- AKAP13 (A-kinase anchoring protein 13)
- CTRC (chymotrypsin C)
- CDC34 (cell division cycle 34, ubiquitin conjugating enzyme)
- IGBP1 (immunoglobulin binding protein 1)
- CARD16 (caspase recruitment domain family member 16)
- POMGNT1 (protein O-linked mannose N-acetylglucosaminyltransferase 1 (beta 1,2-))
- TCN2 (transcobalamin 2)
- KEL (Kell metallo-endopeptidase (Kell blood group))
- PIM1 (Pim-1 proto-oncogene, serine/threonine kinase)
- CDC23 (cell division cycle 23)
- RAD9A (RAD9 checkpoint clamp component A)
- C1R (complement C1r)
- POMC (proopiomelanocortin)
- REM1 (RRAD and GEM like GTPase 1)
- MLX (MAX dimerization protein MLX)
- CFP (complement factor properdin)
- TRIM37 (tripartite motif containing 37)
- PTPA (protein phosphatase 2 phosphatase activator)
- HDAC8 (histone deacetylase 8)
- MCM4 (minichromosome maintenance complex component 4)
- LRBA (LPS responsive beige-like anchor protein)
- UBE2I (ubiquitin conjugating enzyme E2 I)
- FOXG1 (forkhead box G1)
- PLOD1 (procollagen-lysine,2-oxoglutarate 5-dioxygenase 1)
- LIG3 (DNA ligase 3)
- HECA (HECA ribonucleoprotein granule regulator)
- CREM (cAMP responsive element modulator)
- CHEK2 (checkpoint kinase 2)
- MCM7 (minichromosome maintenance complex component 7)
- MMADHC (metabolism of cobalamin associated D)
- SLC25A46 (solute carrier family 25 member 46)

Gene set: Complex laminated body
